Organism: Homo sapiens
Source: miEAA, miRWalk GO mature

microRNAs (11):
hsa-let-7b-5p hsa-let-7e-5p hsa-miR-124-3p hsa-miR-1260b hsa-miR-19b-3p hsa-miR-26b-5p hsa-miR-484 hsa-miR-590-3p hsa-miR-615-3p hsa-miR-877-3p hsa-miR-92a-3p

microRNA set: GO0010803 regulation of tumor necrosis factor mediated signaling pathway
